Signaling by Erythropoietin
Homo sapiens, Harmonizome dataset Reactome Pathways 2024

Link: https://reactome.org/PathwayBrowser/#/R-HSA-9006335
Set type: pathway
Association: protein-pathway associations from curated pathways
Measurement: association by literature curation

Genes (25):
- SOS1 (SOS Ras/Rac guanine nucleotide exchange factor 1)
- IRS2 (insulin receptor substrate 2)
- CRKL (CRK like proto-oncogene, adaptor protein)
- PIK3R1 (phosphoinositide-3-kinase regulatory subunit 1)
- STAT5A (signal transducer and activator of transcription 5A)
- EPO (erythropoietin)
- STAT5B (signal transducer and activator of transcription 5B)
- VAV1 (vav guanine nucleotide exchange factor 1)
- GAB1 (GRB2 associated binding protein 1)
- PIK3CG (phosphatidylinositol-4,5-bisphosphate 3-kinase catalytic subunit gamma)
- LYN (LYN proto-oncogene, Src family tyrosine kinase)
- SHC1 (SHC adaptor protein 1)
- HRAS (HRas proto-oncogene, GTPase)
- PLCG1 (phospholipase C gamma 1)
- PIK3R5 (phosphoinositide-3-kinase regulatory subunit 5)
- GRB2 (growth factor receptor bound protein 2)
- RAPGEF1 (Rap guanine nucleotide exchange factor 1)
- PIK3CA (phosphatidylinositol-4,5-bisphosphate 3-kinase catalytic subunit alpha)
- EPOR (erythropoietin receptor)
- JAK2 (Janus kinase 2)
- KRAS (KRas proto-oncogene, GTPase)
- NRAS (NRAS proto-oncogene, GTPase)
- PIK3CB (phosphatidylinositol-4,5-bisphosphate 3-kinase catalytic subunit beta)
- PLCG2 (phospholipase C gamma 2)
- PIK3CD (phosphatidylinositol-4,5-bisphosphate 3-kinase catalytic subunit delta)
